L-ascorbic acid binding
Pseudomonas aeruginosa PAO1, Gene Ontology annotations

Binding to L-ascorbic acid, (2R)-2-[(1S)-1,2-dihydroxyethyl]-4-hydroxy-5-oxo-2,5-dihydrofuran-3-olate; L-ascorbic acid is vitamin C and has co-factor and anti-oxidant activities in many species.

Identifier: GO:0031418
Synonyms: L-ascorbate binding; vitamin C binding
Parent terms: is a vitamin binding; is a carboxylic acid binding; is a monosaccharide binding; is a heterocyclic compound binding
Aspect: molecular function
Evidence codes: IEA electronic annotation

Genes annotated directly (2):
- PA0310 (hypothetical protein): enables, IEA
- PA4515 (hydroxylase): enables, IEA
